Relations of Homo sapiens NDUFA8 in MSigDB transcription factor motif sets, through Pathway Commons

NDUFA8 has its expression controlled by NRF1; SP1.